Relations of Homo sapiens TMEM14C in curated interaction databases, through Pathway Commons

TMEM14C interacts with AGR2 (BioGRID) [PMID 30575818]; ARL13B (IntAct/BioGRID) [PMID 32296183]; BCL2L13 (IntAct/BioGRID) [PMID 32296183]; BIK (IntAct/BioGRID) [PMID 32296183]; CDC34 (IntAct) [PMID 19549727]; CLDN5 (IntAct/BioGRID) [PMID 32296183]; COMT (IntAct/BioGRID) [PMID 32296183]; COQ9 (IntAct/BioGRID) [PMID 32296183]; CPLANE2 (IntAct/BioGRID) [PMID 21988832]; CREB3 (IntAct/BioGRID) [PMID 21516116]; CREB3L1 (IntAct/BioGRID) [PMID 32296183]; CRELD1 (BioGRID) [PMID 33961781]; CYB5R3 (IntAct/BioGRID) [PMID 32296183]; EBP (IntAct/BioGRID) [PMID 32296183]; ELOVL7 (IntAct/BioGRID) [PMID 32296183]; FAM209A (IntAct/BioGRID) [PMID 32296183]; GJB1 (IntAct/BioGRID) [PMID 32296183]; GORAB (IntAct/BioGRID) [PMID 32296183]; GPR152 (IntAct/BioGRID) [PMID 32296183]; HSD17B13 (IntAct/BioGRID) [PMID 32296183]; KASH5 (IntAct/BioGRID) [PMID 25416956]; LMNA (BioGRID) [PMID 24623722]; LNX1 (BioGRID) [PMID 22087225]; MARCHF8 (IntAct/BioGRID) [PMID 32296183]; MFF (IntAct/BioGRID) [PMID 32296183].
TMEM14C interacts with MMGT1 (IntAct/BioGRID) [PMID 32296183]; MTERF3 (IntAct/BioGRID) [PMID 32296183]; MUC1 (IntAct/BioGRID) [PMID 32296183]; NCAPH2 (IntAct/BioGRID) [PMID 32296183]; NCR3LG1 (IntAct/BioGRID) [PMID 32296183]; NDUFA11 (BioGRID) [PMID 31536960]; NDUFS3 (BioGRID) [PMID 22939629]; PDZK1IP1 (IntAct/BioGRID) [PMID 32296183]; PLIN3 (IntAct/BioGRID) [PMID 32296183]; RAC1 (IntAct/BioGRID) [PMID 31980649]; RCHY1 (BioGRID) [PMID 21988832]; RIGI (BioGRID) [PMID 32513696]; SDC3 (BioGRID) [PMID 32296183]; SFXN1 (BioGRID) [PMID 22939629]; SH3BGRL (IntAct/BioGRID) [PMID 31980649]; SHANK3 (IntAct/BioGRID) [PMID 21653829]; SHOC2 (IntAct/BioGRID) [PMID 31980649]; SLC10A6 (IntAct/BioGRID) [PMID 32296183]; SPCS2 (BioGRID) [PMID 22939629]; SSMEM1 (IntAct/BioGRID) [PMID 32296183]; STX1A (IntAct/BioGRID) [PMID 32296183]; SYT1 (IntAct/BioGRID) [PMID 32296183]; TMEM14B (IntAct/BioGRID) [PMID 32296183]; TMEM31 (BioGRID) [PMID 32296183]; TMEM35A (IntAct/BioGRID) [PMID 32296183].
TMEM14C interacts with TMEM52B (IntAct/BioGRID) [PMID 32296183]; TMEM79 (IntAct/BioGRID) [PMID 32296183]; TMEM86B (IntAct/BioGRID) [PMID 32296183]; TMX2 (IntAct/BioGRID) [PMID 32296183]; TRIM67 (BioGRID) [PMID 36215168]; VSIR (IntAct/BioGRID) [PMID 32296183]; ZDHHC15 (IntAct/BioGRID) [PMID 32296183]; ZFYVE27 (IntAct/BioGRID) [PMID 32296183].